Alopecia
Homo sapiens, Harmonizome dataset CTD Gene-Disease Associations

A hypotrichosis that is characterized by a loss of hair from the head or body. (Human Disease Ontology, DOID_987)

Link: http://ctdbase.org/detail.go?type=disease&acc=MESH:D000505
Set type: disease
Association: gene-disease associations by manual literature curation
Measurement: association by literature curation

Genes (1250):
SRD5A2, SUPV3L1, TNFRSF10A, PARP1, AFA1, ZFP36, CRH, VDR, ZDHHC13, AR, HR, BCL2, FAS, CASP3, ABCB1, TP53, CDKN1A, BCL2L1, VEGFA, IL6, CASP8, ERBB2, BAX, ABCC1, H2AX,
JUN, GSTP1, MYC, CASP9, TNF, TOP2A, NRP1, TGFB1, CDK2, ABCG2, VCAM1, CYP3A4, CDKN1B, XIAP, S100P, FDFT1, EGFR, CCL2, BIRC5, TRIM2, FASLG, TYMP, MCL1, BIRC2, CCNB1,
RRM2, TYMS, MDM2, RB1, PCNA, NR1I2, F3, MAPK8, IFNG, RELA, TFAP2A, AKT1, ABCC3, CD44, ATF3, MPO, FGF2, CCND1, PTGS2, TNFRSF10B, SOD2, ABCC2, ALDH1A1, SPON1, PRC1,
CAT, SERPINE1, ASS1, EGR1, ACKR3, CTSL, MKI67, BTG2, MGMT, PLAT, IGF1, BAD, FOS, IL1B, PPARG, BDNF, THBS1, CD40LG, IGFBP3, CCNB2, CITED2, ITPR1, KPNA2, SPP1, IL1A,
AURKA, IL2, BRCA1, CASP7, BAK1, INHBA, EDN1, GADD45A, CDKN2A, ABCB4, E2F1, TRAF2, SP1, IGFBP5, ATM, NFKBIA, CLU, VIM, MAPK3, GPX1, MAPK1, GSTM1, CDK1, TFPI2, CASP6,
CXCL12, TNFRSF11B, TFPI, PLAU, KRT18, HIF1A, F2, ABCC4, CTNNB1, STAT3, CXCL10, PDE4B, TIMP1, FHL1, CYP3A5, CFLAR, CA12, ABCA1, BIRC3, EGF, CCNA2, TAP1, EDNRB, INSIG1, HMOX1,
CXCL8, TGFB2, KITLG, NR3C1, DDIT3, ARL6IP5, SRGN, AREG, CXCR4, EPCAM, PTEN, COL1A1, SRI, TPD52L1, ICAM1, PRNP, TUBA4A, TFRC, IGF1R, CEBPB, SKP2, CDC25A, TIMP2, MMP3, NFATC4,
SRM, BNIP3, TNFAIP3, CP, CASP1, GSK3B, CDKN2C, DCN, GAP43, EPO, TNFSF10, CDH1, MMP9, GEM, PTK2, POR, LHB, SCD, CDKN3, SLC22A5, CCNG2, BCL2L11, RBM17, BID, PKP2,
NOS2, TSC22D3, PPP1R15A, CDC6, CHEK2, IL10, NGF, HSPA5, UBE2C, MCM2, NAMPT, RIPK2, MMP1, DPYD, MAPK14, NOS3, IL4, PPP3CA, GDF15, IDI1, XBP1, MAD2L1, CCNE2, GJA1, KLK3,
SESN1, MAPT, TPM1, ID2, PDIA4, PMAIP1, TP53I3, KLK6, COL13A1, LMNB1, NME1, DDIT4, KLF6, TP53INP1, BLM, SPARC, ADIPOQ, CREBBP, GFRA1, CXCL1, STK17A, KDM4B, CD55, ABCC5, CCL20,
LEP, CD24, CDK4, CALR, FASN, LPL, RGS2, BTG3, MTUS1, S100A8, BUB1, MARCKS, MCM4, PMP22, ANXA2, BBC3, BAG3, ACTA2, ID3, BRCA2, RAC1, HSPD1, FAM171A1, KRT19, ADAM19,
GADD45B, CYP1A1, SERPINB2, KIF20A, DHCR24, POSTN, IER3, PLK1, UNG, CYP1A2, GHR, ANXA1, MMP2, RGS13, SERPINE2, FN1, CKB, COL3A1, BTG1, KLF4, HMGB2, FKBP1B, KCTD12, COX17, CCN2,
ATP7A, XRCC5, KLHL23, ATF5, NFIB, SOCS3, RRAS, CD274, MOK, SGK1, CYP2C9, IKBKB, VCAN, CREG1, ZEB1, AURKB, ALB, HRAS, BGLAP, ATF4, RBBP8, TAGLN, FLT1, SLC29A1, FKBP5,
RUNX3, AOX1, ISG15, CD14, COL6A2, DHRS2, ODC1, CYP2C8, RGS4, DUSP1, EGR2, HMMR, GADD45G, HSPB8, CDA, BUB3, MAGED1, ALDH2, EMP1, HERPUD1, CASP2, STC2, FYN, RAD51C, PPARA,
CCNE1, IGFBP4, TMPO, SERPINC1, ABL1, EPOR, RAMP1, CEBPA, MAPK9, RAF1, THBD, CDC20, PRL, CLDN1, IER5, FAM234B, MED13L, IGFBP7, MELK, NPM1, CXCL11, THNSL2, NFE2L2, TNFRSF1A, BUB1B,
GUCY1B1, TUBB, LMCD1, TMEM97, TPI1, TXNIP, KRT8, SNAI2, APOBEC3C, TMC6, CYCS, NCOA3, CDC25B, ATP1A1, PELO, SMOX, NCAPG, HMGA2, JUNB, ANGPT1, BDKRB1, HSPA1B, GAPDH, PSAP, TNFSF9,
S100A4, SLC39A8, ADD3, SCUBE2, SYT1, SMAD2, EIF4EBP1, GAMT, BMAL1, DUSP10, GSN, PGR, RND1, AXL, G0S2, FOXO1, POMC, STAT1, NFKB1, NQO1, RFC3, TNNI3, CRABP1, PPP1R12A, ALDH1A3,
MSMO1, ACACB, CDCA8, BCAT1, EIF5A, ARHGDIA, HMGN3, ATXN1, TRIB3, MCM10, RCAN1, CTSB, HMGCS1, CHEK1, SORBS2, CENPU, MYL1, HSPE1, TRIB1, BIK, CDKN1C, TANK, LBH, ESM1, MBP,
SAP30, LARP4B, C3, WNT5A, GCH1, MMP14, SLC2A3, TF, P4HA2, FEN1, DUSP4, HMGCS2, CASP12, FABP4, RGS16, SDC1, PTX3, AKAP12, MDFIC, BSCL2, BMP4, ACSL3, MTHFD2, FOSL1, AGT,
H4C3, DKK3, PDCD5, PCOLCE, NRIP1, PER1, DHFR, COL1A2, AIFM1, HSP90AA1, RAB11FIP1, PDK4, PRDX2, LOX, COL18A1, BMP7, PRKCD, S100A9, HDAC4, TRAF4, CTTN, TCF7L2, FCGR2B, RANBP1, DLC1,
ST7, OSBPL10, GFAP, JUND, PPARD, CES2, IFIT1, PROC, AK3, EIF3A, TGFBR3, EFNA1, MXI1, CEBPD, UGCG, KIF2C, GAL, ABCC6, E2F3, PTPRK, HLA-G, AMFR, TGFBR2, MAP2, MAFF,
DBF4, ERBB4, STK39, BNIP3L, MAP3K1, PECAM1, PLA2G4A, TNFSF11, LDHA, CD40, RUNX2, CDC25C, PRKCE, KLF5, TOP1, BDKRB2, CDCA7, PBX1, ARHGDIB, MT-CO2, TXNRD1, CYP2D6, TIMP3, RAD51, CA2,
HSD17B2, MT1X, AKT2, OPTN, KAT2B, SLC39A10, BCAR3, APAF1, GJB2, GPX2, LDLR, RGS20, RARA, ATP7B, ABCG1, SLC20A1, FOSL2, HSPA2, CHI3L1, EMP3, RPS27L, APEX1, ADM, CALCA, DKK1,
EZR, PPP1R1B, CYBB, COL12A1, HNRNPH1, PPM1D, PDPK1, BIRC6, TSPAN13, KIFAP3, CKS2, SESN2, SAT1, PXN, LAMC1, APP, NPPB, FSHB, UGT1A1, NUSAP1, SERPINH1, MAP2K2, KLF10, HADH, WWC1,
BAMBI, SPON2, ATP6V1A, GH1, CSF1, HSPA8, UCHL1, MAP2K6, MSH2, MYLIP, SLC27A1, ZFP36L2, CCN1, EPRS1, GCA, ITGAM, GCNT1, MIR22HG, ALDH3A1, HSD17B4, CREB1, PPIF, CALD1, KIF15, IFITM1,
IFIT2, CCND3, TIA1, FST, ATP1B1, ACO2, CTSH, G6PD, SRD5A1, CYP2C19, NPY, NQO2, GPX3, PLK4, ELF3, ZNF467, RHPN2, CXCL5, TOB1, RBBP4, MAOA, MAGEA6, PROCR, FBLN1, ISG20,
IGFBP2, DIABLO, ENC1, HOXA5, BORA, RFTN1, SDF2L1, PAWR, MT1E, POLA1, TNFRSF19, ADORA2B, NUPR1, CD80, SREBF1, BAG1, FAM20C, RGS17, PTPRZ1, LIF, HES1, BECN1, CREM, LPAR1, EFNB2,
NDC80, ATF2, ALDOA, CTNND2, VASN, MMP16, BNIP2, ACADL, MGP, IL23A, MVP, TEK, ABCB6, TBC1D4, LHX2, PKIA, DRAM1, FOXC1, KRT17, LMNA, HPGD, MCM6, CAV1, H1-2, AHNAK,
PIK3C2A, NFE2L3, TH, NOTCH1, GOT1, HSPB1, PHLDA1, ATP23, CDC42EP3, DDX6, PLPP2, FGD4, G2E3, RPL6, FGF9, LIFR, TNFRSF12A, CTSD, FGFR1, HSD3B1, PF4, PHLDA3, PHLDA2, PPP1R2, LIMCH1,
TJP3, TENT5A, COLEC12, KLF13, RAI14, TK1, SLC16A1, DAB2, ISG20L2, HLA-F, SLIT1, CTH, ABCA5, BMI1, TTK, FHL2, ECI1, PTGS1, FOXO3, PLP1, TACC1, MACF1, INA, NEXN, PTPRE,
MYOF, ST3GAL6, SQLE, AVP, IL1R1, SLC2A2, WNT4, NEK2, F7, CCL3, GSR, BCL2L12, SLC3A2, CYP2B6, COCH, CADPS2, HNRNPAB, COX6A1, FXYD3, FNDC3B, TIPIN, NUDT4, XAF1, ARHGEF3, RACGAP1,
IRF7, NR1I3, NBPF10, EDNRA, WDHD1, NOS1, GCLM, HJURP, PROS1, NREP, LBP, EFCAB7, GOLGA8A, STX16, MT1A, PIR, LGALS3, IGFBP6, KIF23, MAF, CYLD, FAM107B, FUBP1, SPTLC2, TOPBP1,
KCND2, MT2A, SFN, MYCN, ADA, GAS7, RABGAP1L, PPM1A, MSH6, ABCB11, CSF2, GPR176, HAND2, KRCC1, DIPK1A, TGDS, ATP2A2, VWF, RRM1, NFKB2, NEDD9, PRKDC, NCOR1, SOX4, MYB,
FLNC, SNX10, VAV3, GRINA, SULF1, TRIB2, TUBB3, GLUL, GCLC, STMN1, DES, WEE1, NFATC3, NBL1, OLFM1, HPCAL1, NFE2L1, SERTAD1, IL17RB, GBP1, DSCC1, NCBP1, SRC, NIFK, S100A10,
SMAD7, HFE, EMP2, HSDL2, PERP, CDKN2D, RHOA, CENPF, SLC1A1, ARNT, PLA2G2A, UCP1, MAP2K1, SERPINB9, FUT8, FSCN1, SFXN1, GPSM2, BIN1, PAQR8, RHOU, INS, IL15RA, TAT, TGFA,
MME, APOB, FANCI, DSP, DSC2, NASP, CAMK2N1, NET1, PSMC3IP, ST3GAL5, ACAA2, AGO2, CD68, ERBB3, DNMT3B, HAL, FTH1, TGM2, CCNG1, PLPP3, EP300, DUSP5, PRDX1, KEAP1, SLC7A11,
DONSON, SNAPC1, SYBU, ASNS, WNK3, IL33R, MIR411, ACO1, DCT, RGS1, BASP1, QSOX1, ANK3, H2BC21, NAB2, DUSP2, IRS1, ANKRD22, INHBE, CSF3, SRXN1, UBL3, FAM110C, APOE, TLR4,
STYX, INHA, CDK5, DDB2, GINS1, DAPK1, RBP1, PER2, GJB1, SLC22A2, CYP19A1, ECH1, CDC42, LAMB1, GLDC, MRAS, PCDH7, MAP3K6, NPPA, TRIM38, PDK1, MBTD1, CD38, SLC22A3, BLMH,
LTF, LMO2, IL1RN, NBN, MRC1, KPNB1, CELF2, CXCL2, DPP4, JAK1, SLC7A5, MAP3K5, ZNF202, ME1, GYG2, PTGES, DCXR, ANP32A, KMT2A, SORL1, KLK2, WDR72, AIF1L, PBX3, FABP5,
NDRG1, PHYH, PRKACA, LOXL2, PDLIM7, CNR1, NPHS1, CRYAB, HDAC9, ACOX2, RRM2B, POLR1H, OXTR, TPD52, CSRP3, HSPB2, QKI, FNDC5, GRHL1, DEPDC7, ANXA3, MMP13, TNC, TSPO, AIF1,
ITGB6, OLFML3, AK1, SORT1, ANGPT2, TNFAIP8, CSRP2, GINS2, CCND2, HMG20B, PLK2, ZNF552, PLAUR, DCX, SIPA1L2, NTN4, PURB, ALPK2, MIR200B, DOK4, PLSCR1, ANKRD1, PA2G4, EHHADH, LCN2,
NTRK2, CD59, LGALS3BP, NCAPH, TCF19, P4HA1, ENPP2, AKR7A3, NRIP3, METRN, MBD4, SLC1A2, CAPN6, HSPA1A, IFT25, SLC16A6, ERCC1, HBB, PLIN2, CPT1A, ESR1, CKAP2, TRADD, TFF3, CPS1,
SNRPA1, GABRP, GNG2, SLC39A11, BIRC7, ACIN1, SBNO1, SEPTIN9, ARAP2, RALGPS2, PDGFRA, SNAP91, SSH3, ACTG2, EPHA2, CALB1, KYNU, FBXO5, WIPI1, NOX4, B2M, DNAJB9, UGT1A8, PRDX6, UCP2,
ERCC2, MCAM, SULF2, CRABP2, DFFA, UBE2I, RPS6KA3, IGF2BP3, PLLP, MAX, NAIP, CD2AP, LARP6, DVL1, SIVA1, FDPS, CYP17A1, RSAD2, PLTP, CYP26B1, CDT1, ABCD3, SQSTM1, GASK1B, MAP1LC3B,
HSP90AB1, GPX4, SERPINA5, LIMK2, RGL1, BOP1, INSIG2, FMOD, ACADVL, MANEA, TMSB10, CSNK2A1, SEPTIN4, TRIOBP, CEP15, PNMA2, STAT6, SLC25A4, HTRA1, DNAJB1, SCHIP1, MR1, RNF19B, TRIM22, LMO4,
F2R, PURA, HMGB1, JCHAIN, PRLR, CUL4A, NELL2, TSPAN4, ITGB2, NRG1, UCP3, SYNCRIP, HIPK2, MFGE8, NFAT5, ZFP36L1, TPX2, NOL3, ID4, ALAS1, CASP4, RELN, ALAS2, MAP2K3, S1PR1,
HBP1, COL11A1, MXD1, KIF1B, NR2F2, PDIA3, CXCL14, DRD2, LTBP2, CD58, SEC14L1, NDUFA13, MYO1D, EOMES, DNAJB5, NMU, TOX3, AP1S2, EPHX1, COL6A1, APOD, MAPK10, THY1, MYBL2, GSTA4,
ALAD, BMP2, COL6A3, LYN, GPD2, ECHS1, GUCY1A1, SOCS1, CCAR1, PAIP1, SH3GLB1, JDP2, CRIM1, GPM6B, NR4A1, MAP3K8, KLHL24, TUBB6, KIF3A, NPTX2, COL15A1, CLOCK, DUSP3, MYBBP1A, ROR1,
TLN2, PALS2, ELK3, TENT5C, CEACAM1, RARB, IL15, REL, IFIT3, TUBB4B, CDK2AP2, ABTB2, MATN2, GFPT1, RBM14, NDUFS8, WNT11, INPP1, MTOR, POLR1B, EHD1, ENAH, FRMD4B, SH3BP5, EGR3,
CDO1, BLVRB, DUT, SDC2, LPIN1, SELP, ITGAV, HSPA4L, ALCAM, LAMC2, SOD1, RASSF1, MAFB, VCL, IBSP, SLC31A2, ARPP19, HBEGF, BCAT2, AKT3, LRBA, APOBEC3B, BAIAP2L1, PDGFRB, LPP
